diphthine synthase activity
Gallus gallus, Gene Ontology annotations

Catalysis of the reaction: 2-[(3S)-amino-3-carboxypropyl]-L-histidyl-[translation elongation factor 2] + 3 S-adenosyl-L-methionine = diphthine-[translation elongation factor 2] + 3 H+ + 3 S-adenosyl-L-homocysteine.

Identifier: GO:0004164
Parent terms: is a protein methyltransferase activity; is a S-adenosylmethionine-dependent methyltransferase activity
Aspect: molecular function
Evidence codes: IEA electronic annotation

Genes annotated directly (1):
- DPH5 (diphthamide biosynthesis 5): enables, IEA
